Organism: Homo sapiens
Source: Harmonizome dataset GO Biological Process Annotations 2025
Set type: biological process
Association: gene-biological process associations from curated gene annotations
Measurement: association by literature curation

Genes (97):
KIT NIPBL TSPEAR MYO1A SERPINB6 USH1G SPNS2 COL11A2 WFS1 CRYM GRXCR1 CEACAM16 COL11A1 MYH14 LOXHD1 TIMM10 PCDH15 CLRN2 SNAI2 EPS8L2 MYO3A GRM7 PDZD7 CDH23 CEMIP
ADGRV1 P2RX2 MYO7B TBL1X TMIE ZNF354A TMC2 WDR1 GRAP RIPOR2 USH2A REST CHRNB2 CLIC5 COL2A1 KCNQ1 ALDH7A1 TIMM13 BIRC5 SLC26A4 TPRN MARVELD2 OTOS ESPNL ATP6V1B1
TOMT TMEM63B DCDC2 TIMM9 CDC14A NDUFB9 TIMM8B LRP2 HPN HOXA1 USH1C CACNA1D CLRN1 MKKS OTOR COL1A1 MYO3B STX4 KCNE1 PTPRQ TBX1 ATP6V0A4 WHRN PAX3 GSDME
TMC1 EML2 LHFPL5 EYA1 GRXCR2 SOD1 TFAP2A POU3F4 SLC52A3 RORA CABP2 LHFPL3 MYO7A PJVK ATP2B4 SPTBN4 CCDC50 COL4A3 HOMER2 ANKRD24 SLC26A5 USP53

Gene list: sensory perception of sound
The series of events required for an organism to receive an auditory stimulus, convert it to a molecular signal, and recognize and characterize the signal. Sonic stimuli are detected in the form of vibrations and are processed to form a sound. (Gene Ontology, GO_0007605)
Link: http://amigo.geneontology.org/amigo/term/GO:0007605
